# PMC2662467__F6

Organism: Homo sapiens
Source: Harmonizome dataset PFOCR Pathway Figure Associations 2024
Set type: pathway
Association: protein-pathway associations extracted from figures in published literature
Measurement: association by literature curation

Cell proliferation and apoptosis (Pathway Figure Optical Character Recognition, )

Genes (11):
MDM4, PIK3CA, ERBB2, PTEN, CDK6, RB1, PDGFRA, MDM2, EGFR, CDK4, NF1

Study: PMC2662467
Link: https://pfocr.wikipathways.org/figures/PMC2662467__F6.html
